Endothelial cell, Skin, Metastatic melanoma
Mus musculus, CellMarker 2.0

Cell Ontology: CL:0000115
Papers: Heme catabolism by tumor-associated macrophages controls metastasis formation. Nature immunology 2021 (PMID 33903766)
Tissue: Skin
Condition: Metastatic melanoma

Marker genes (1):
- Pecam1 (platelet/endothelial cell adhesion molecule 1): experiment (PMID 33903766)
